# Complex Partial Status Epilepticus

Organism: Homo sapiens
Source: DisGeNET, curated associations
Class: Disease or Syndrome

Associated genes (67):
- ANK3 (ankyrin 3): score 0.30; CTD; 1 papers
- AQP4 (aquaporin 4): score 0.30; CTD; 1 papers
- ATP2A2 (ATPase sarcoplasmic/endoplasmic reticulum Ca2+ transporting 2): score 0.30; CTD; 1 papers
- BDNF (brain derived neurotrophic factor): score 0.30; CTD; 2 papers
- CASP1 (caspase 1): score 0.30; CTD; 1 papers
- CASP3 (caspase 3): score 0.30; CTD; 2 papers
- CASP8 (caspase 8): score 0.30; CTD; 1 papers
- CAT (catalase): score 0.30; CTD; 4 papers
- CD40 (CD40 molecule): score 0.30; CTD; 1 papers
- CDH2 (cadherin 2): score 0.30; CTD; 1 papers
- CCR3 (C-C motif chemokine receptor 3): score 0.30; CTD; 1 papers
- CCR7 (C-C motif chemokine receptor 7): score 0.30; CTD; 1 papers
- CCR8 (C-C motif chemokine receptor 8): score 0.30; CTD; 1 papers
- ABCC2 (ATP binding cassette subfamily C member 2): score 0.30; CTD; 1 papers
- CNR1 (cannabinoid receptor 1): score 0.30; CTD; 1 papers
- CRH (corticotropin releasing hormone): score 0.30; CTD; 1 papers
- DMD (dystrophin): score 0.30; CTD; 1 papers
- EIF2S1 (eukaryotic translation initiation factor 2 subunit alpha): score 0.30; CTD; 1 papers
- EPO (erythropoietin): score 0.30; CTD; 2 papers
- PTK2B (protein tyrosine kinase 2 beta): score 0.30; CTD; 1 papers
- FOS (Fos proto-oncogene, AP-1 transcription factor subunit): score 0.30; CTD; 4 papers
- GAP43 (growth associated protein 43): score 0.30; CTD; 1 papers
- GDNF (glial cell derived neurotrophic factor): score 0.30; CTD; 2 papers
- CCR10 (C-C motif chemokine receptor 10): score 0.30; CTD; 1 papers
- GRIA2 (glutamate ionotropic receptor AMPA type subunit 2): score 0.30; CTD; 1 papers
- GRM1 (glutamate metabotropic receptor 1): score 0.30; CTD; 2 papers
- GRM5 (glutamate metabotropic receptor 5): score 0.30; CTD; 2 papers
- HMOX1 (heme oxygenase 1): score 0.30; CTD; 1 papers
- HSPB1 (heat shock protein family B (small) member 1): score 0.30; CTD; 1 papers
- IL1RN (interleukin 1 receptor antagonist): score 0.30; CTD; 1 papers
- JUN (Jun proto-oncogene, AP-1 transcription factor subunit): score 0.30; CTD; 1 papers
- JUNB (JunB proto-oncogene, AP-1 transcription factor subunit): score 0.30; CTD; 1 papers
- JUND (JunD proto-oncogene, AP-1 transcription factor subunit): score 0.30; CTD; 1 papers
- KCNMA1 (potassium calcium-activated channel subfamily M alpha 1): score 0.30; CTD; 1 papers
- LAMP2 (lysosome associated membrane protein 2): score 0.30; CTD; 1 papers
- MEF2C (myocyte enhancer factor 2C): score 0.30; CTD; 1 papers
- NGF (nerve growth factor): score 0.30; CTD; 2 papers
- NOS1 (nitric oxide synthase 1): score 0.30; CTD; 1 papers
- NOS2 (nitric oxide synthase 2): score 0.30; CTD; 1 papers
- NTF3 (neurotrophin 3): score 0.30; CTD; 1 papers
- NTRK2 (neurotrophic receptor tyrosine kinase 2): score 0.30; CTD; 2 papers
- NTRK3 (neurotrophic receptor tyrosine kinase 3): score 0.30; CTD; 1 papers
- EIF2AK2 (eukaryotic translation initiation factor 2 alpha kinase 2): score 0.30; CTD; 1 papers
- PTGS2 (prostaglandin-endoperoxide synthase 2): score 0.30; CTD; 1 papers
- RET (ret proto-oncogene): score 0.30; CTD; 1 papers
- SCN8A (sodium voltage-gated channel alpha subunit 8): score 0.30; CTD; 1 papers
- CCL2 (C-C motif chemokine ligand 2): score 0.30; CTD; 2 papers
- CCL3 (C-C motif chemokine ligand 3): score 0.30; CTD; 1 papers
- SLC8A1 (solute carrier family 8 member A1): score 0.30; CTD; 1 papers
- SLC8A3 (solute carrier family 8 member A3): score 0.30; CTD; 1 papers
- SNTA1 (syntrophin alpha 1): score 0.30; CTD; 1 papers
- SRC (SRC proto-oncogene, non-receptor tyrosine kinase): score 0.30; CTD; 1 papers
- SSTR1 (somatostatin receptor 1): score 0.30; CTD; 1 papers
- SSTR2 (somatostatin receptor 2): score 0.30; CTD; 1 papers
- SSTR3 (somatostatin receptor 3): score 0.30; CTD; 1 papers
- SSTR4 (somatostatin receptor 4): score 0.30; CTD; 1 papers
- SSTR5 (somatostatin receptor 5): score 0.30; CTD; 1 papers
- TNF (tumor necrosis factor): score 0.30; CTD; 1 papers
- VEGFA (vascular endothelial growth factor A): score 0.30; CTD; 1 papers
- PDXK (pyridoxal kinase): score 0.30; CTD; 1 papers
- KCNK5 (potassium two pore domain channel subfamily K member 5): score 0.30; CTD; 1 papers
- BECN1 (beclin 1): score 0.30; CTD; 1 papers
- EIF2AK3 (eukaryotic translation initiation factor 2 alpha kinase 3): score 0.30; CTD; 1 papers
- CCR9 (C-C motif chemokine receptor 9): score 0.30; CTD; 1 papers
- PNPO (pyridoxamine 5'-phosphate oxidase): score 0.30; CTD; 1 papers
- SLC12A5 (solute carrier family 12 member 5): score 0.30; CTD; 1 papers
- CCR2 (C-C motif chemokine receptor 2): score 0.30; CTD; 2 papers

UMLS: C0393734
